Organism: Danio rerio
Source: FishEnrichr library GO Molecular Function 2018
Set type: genes annotated to a Gene Ontology molecular function

Genes (18):
acvr1ba, acvr1bb, acvr1l, acvr2aa, acvr2ab, acvr2ba, acvrl1, bmpr1aa, bmpr1ab, bmpr1ba, bmpr1bb, bmpr2a, bmpr2b, LOC100331938, si:dkey-101k6, tgfbr1a, tgfbr1b, tgfbr2b

Set: transforming growth factor beta-activated receptor activity (GO:0005024)
